# adenosine deaminase activity

Organism: Homo sapiens
Source: Harmonizome dataset GO Molecular Function Annotations 2025
Set type: molecular function
Association: gene-molecular function associations from curated gene annotations
Measurement: association by literature curation

Catalysis of the reaction: adenosine + H2O = inosine + NH3. (Gene Ontology, GO_0004000)

Genes (10):
- ADA (adenosine deaminase)
- ADA2 (adenosine deaminase 2)
- ADAD1 (adenosine deaminase domain containing 1)
- ADAD2 (adenosine deaminase domain containing 2)
- ADAR (adenosine deaminase RNA specific)
- ADARB1 (adenosine deaminase RNA specific B1)
- ADARB2 (adenosine deaminase RNA specific B2 (inactive))
- ADAT1 (adenosine deaminase tRNA specific 1)
- LACC1 (laccase domain multifunctional purine nucleosidase 1)
- MAPDA (N6-Methyl-AMP deaminase)

Link: http://amigo.geneontology.org/amigo/term/GO:0004000
